# Ethinyl Estradiol-Norgestrel Combination

Organism: Homo sapiens
Source: Harmonizome dataset CTD Gene-Chemical Interactions
Set type: chemical
Association: gene-chemical associations by manual literature curation
Measurement: association by literature curation

Genes (7):
- ESR1 (estrogen receptor 1)
- SERPINA1 (serpin family A member 1)
- ICAM1 (intercellular adhesion molecule 1)
- SELE (selectin E)
- VCAM1 (vascular cell adhesion molecule 1)
- MUC1 (mucin 1, cell surface associated)
- NOS3 (nitric oxide synthase 3)

Link: http://ctdbase.org/detail.go?type=chem&acc=D019304
